Organism: Homo sapiens
Source: Harmonizome dataset GTEx Tissue-Specific Aging Signatures
Set type: tissue sample
Association: gene-tissue sample associations by differential expression of gene across tissue samples
Measurement: gene expression by RNA-seq

Increased expression (250):
PTCHD4 CDKN2A EYA4 DPP7 LYRM4 SWI5 CCDC178 SEPTIN4 EDA2R TMEM204 NENF HOMER3 IAH1 GNG11 BTNL9 TXLNB HEIH PPM1M SMIM29 SLC15A3 ABLIM3 CHLSN GATD1-DT VAMP5 PARVB
RFTN2 LINC01116 VIM COXFA4L2 PDLIM2 KIF17 FKBP8 SCN1B NOTCH4 NR2F1-AS1 ITGB1BP1 LINC00662 JHY FAAP20 VKORC1 SPRY1 ATP6V1B1 COMMD7 MPV17 ZNF460-AS1 PTH1R NBDY STX8 MYOT PFDN5
GYPC AP3S1 SFXN3 AIG1 WDR86-AS1 EVA1B ARL2 FBLN5 RPL17P50 FMO2 C19orf53 SMIM30 RPL4 COPS9 PDGFB DKK3 S100A13 FAM219A TAF12 PDZD2 WIPF1 TMEM205 NOX4 BNIP3 CCDC74A
RRAGD FBXW4 RPL35 SEMA4F ARL6IP4 MAP3K10 RGCC TPD52L2 ARL8A NFIB SNX3 CUEDC2 SPATA6 THNSL2 TRMT112 LRRC34 THYN1 ACYP2 TMEM140 GNAS ENKD1 FUNDC2 BRK1 CNGA3 SMOX
RAPGEF3 COMMD6 TSPAN4 PLAAT3 GDI1 TDRD10 KLHDC1 ZCRB1 AP2M1 LINC-PINT DNAJB4 ANKRD13D HAX1 MCRIP1 RPS19BP1 LINC00924 CDIP1 ARHGEF6 APOD SRM RPS20 SPINDOC AIP LSM10 BCL7C
AMZ2 MIIP RPL13 CCDC124 GAS6-DT SH3D19 CRYAB KIFC3 TK2 ANO1 LINC03002 RRAS ZMAT3 IFI27L2 SPON2 MZT2B BEX3 LINC01354 FAM50A ST6GALNAC2 MARCHF2 GALNT18 SOX2 GATM RHAG
SNRPN LYRM1 TMEM255A PCBP4 SAXO4 F8 CEP112 ERICH2 RARRES2 GNB3 IL34 KLHDC8A CD34 MARVELD1 BST2 HSF1 AKIP1 RBP7 UBE2D4 SMIM43 ACD COPRS ETFRF1 TNK2 PCED1B
LDLRAD2 ATOX1 SUPT3H NUPR1 TGFBR2 LDB2 NRP1 HIKESHI VAT1 TMEM35B DRD4 COMP KAT2A ATF4 EFEMP2 RTL8C PAQR5-DT NKAP GPR137B SLC16A12 VWCE PPM1K LRRC23 LRP2BP DTNBP1
SORBS3 LCAT RASGEF1C EMX2OS THBS3-AS1 PCDHB16 NRN1 ACAD11 SOX1-OT ATP10D FAHD2B WDFY3-AS2 CALHM5 RNF130 THOC7 SFRP5 TMEM91 HIGD1B VAX2 FGF12 ITGB5 CPT1C TSHZ2 JPX MTMR2
RNF215 DRC9 UBTD1 PPP1R12C PKIG TBCB GTF3A SERGEF TCF21 KRABD4 MEOX2 CFAP36 PEF1 CDPF1 STC2 VEGFB CDR2L FGF1 SRGAP2 FDX2 DNAJB2 ZNF358 ZNF778-DT ASTN2 SLC38A6

Decreased expression (250):
SMC4, RBM15, YTHDF2, CLP1, NRIP1, POLR2B, FASTKD5, TRAPPC10, ALG11, RNF40, BEND3, NCR3LG1, TBC1D14, TRMT10C, ANKRD17, MAN2A1, KMT2D, ZNF852, ZNF324, DPF3, NBEAL1, MTCO1P40, MIEF1, MTND5P11, MARS2,
HSPA9, TET2, HNRNPA1P49, LINC02614, RPUSD2, AKAP5, MTCO1P12, POMK, TUBAP12, ZNF587, LEMD3, PGAP1, TASOR2, CLINT1, CHAMP1, MCM4, PITX1-AS1, AFG3L2, NOS1AP, GLCE, DENND11, CNOT1, RANBP6, NOP9, FBXL18,
EIF4A3, KDM5A, TET3, FARP2, RPS6KA6, DDX28, CCDC47, IDH3A, TBCC, RPS6KA3, B3GALT5, GPR75, CTR9, DDX20, ADAM22, PRPF38B, LTN1, SCYL2, CCNYL1, ZNF669, COPB2, SF3B4, ARB2A, TPR, DDX52,
CHAF1A, AFDN, MED14, OSBP, POLR1B, ZNF552, SORL1, HPS6, UTP3, ACOT11, CEBPZ, GOLGB1, AP1G1, TFAM, RGP1, RALGAPB, FEN1, ANKHD1, KTI12, FGFRL1, GCC1, ZKSCAN1, NUP88, ZBTB39, DKC1,
KDM4C, GFM1, BIRC6, COG2, GTF3C4, MFN1, SNHG4, HAUS8, FRYL, PROSER1, PRLR, MTCYBP18, ZSWIM5, ZNF107, QRICH1, GNPNAT1, KCNAB3, SGPP2, PANK3, MAP3K9, ZNF714, SNRNP200, CTSV, MAGI3, PLCXD2,
BMP2K, LINC02615, NEO1, PKDREJ, INCENP, COG3, DHX9, HOXA-AS3, ARFGEF2, PTRH2, LINC00923, EAPP, HOXA1, MTND4P12, LANCL2, SEC24C, PP2D1, EDRF1-AS1, MRPS30, ZFP3, PLAGL2, USP7, DHX15, CHPF2, ADGRV1,
NECTIN1, NARS1, WAPL, TCF20, MAD2L1BP, FAT1, LARP4B, TM9SF3, REL, ZNF3, CDH17, GALNT5, GNE, HECTD1, MTND6P4, LPCAT3, DPP9-AS1, RAD51AP1, HOXA10-AS, EML4, PRMT6, KHSRP, PHLPP2, LUZP1, ZNF91,
CIRBP-AS1, CHERP, GRIN3A, VHL, LINC01814, EXOC8, BEST4, TFIP11, AOC1, MTPAP, PFKFB2, N4BP1, MIR600HG, ATP6V0A2, MYSM1, POP1, MUC13, CDCP1, RCC2, HIC2, ATP11B, CYP3A5, ZNF81, PADI2, COPA,
B3GNT2, NFAT5, STARD7, ARID1A, PATJ, BRINP3, SART3, PMM2, SEMA6D, CDHR5, TMEM181, EIF3A, USP38, MUC6, ANKRD11, CEACAM7, FSIP2, SEC23IP, TSSK4, CEACAM5, MACIR, TSPAN1, THOC2, TAB3, IGSF3,
PRP4K, ACTR3C, LRBA, PDXDC2P, FANCI, URB2, COA7, NEURL1, DNAJC14, COPB1, LINC00624, DENND4C, SLC26A2, LMTK2, MOCS3, SLC29A2, SPAG1, SELENBP1, EMC1, TPP2, RNF139, DDX46, TWNK, DMXL1, FASTKD3

Gene set: GTEx Colon 20-29 vs 70-79
aging signature described by "GTEx [Tissue] [Background Age] vs [Sample Age]" (Genotype Tissue Expression)
